# folliculitis

Organism: Rattus norvegicus
Source: Rat Genome Database disease ontology annotations
Evidence codes: ISO sequence orthology

Inflammation of follicles, primarily hair follicles.

Genes annotated directly (1):
- Ikzf1 (IKAROS family zinc finger 1): ISO from ClinVar PMID:28492532

Further genes annotated to more specific terms (1):
Ccl26

Identifier: DOID:4409
Synonyms: Sycoses; Sycosis
Parent terms: is a dermatitis; is a hair disease
Child terms with annotated genes: Eosinophilic Pustular Folliculitis (1)
